Disease: X-linked hypophosphatemia
Species: Homo sapiens
Database: Orphanet rare diseases and associated genes
Description: A rare hereditary renal phosphate-wasting disorder characterized by hypophosphatemia, rickets and/or osteomalacia, and diminished growth.
Identifier: ORPHA:89936
Parent terms: is a Hypophosphatemic rickets

Associated genes (1):
- PHEX (phosphate regulating endopeptidase X-linked): disease-causing germline mutation(s) (loss of function), PMID:22319799
